endoplasmic reticulum exit site
Homo sapiens, Gene Ontology annotations

An endoplasmic reticulum part at which COPII-coated vesicles are produced.

Identifier: GO:0070971
Synonyms: ER exit site; transitional ER
Parent terms: is a cellular anatomical structure; part of endoplasmic reticulum
Aspect: cellular component
Evidence codes: IBA biological aspect of ancestor; IDA direct assay; IEA electronic annotation; IMP mutant phenotype; ISS sequence or structural similarity

Genes annotated directly (20):
- APOB (apolipoprotein B): located in, IDA PMID:27138255
- HLA-A (major histocompatibility complex, class I, A): located in, IDA PMID:20946353
- LRRK2 (leucine rich repeat kinase 2): located in, IDA PMID:25201882; IEA
- MIA2 (MIA SH3 domain ER export factor 2): is active in, IBA | located in, IDA PMID:21525241; IDA PMID:21807889; IDA PMID:25202031; IDA PMID:27138255; 1 more
- MIA3 (MIA SH3 domain ER export factor 3): is active in, IBA | located in, IDA PMID:21525241; IDA PMID:25202031; IDA PMID:28442536
- MPPE1 (metallophosphoesterase 1): located in, ISS
- PDCD6 (programmed cell death 6): located in, IMP PMID:16957052; IDA PMID:27813252
- PDCD6IP (programmed cell death 6 interacting protein): located in, IMP PMID:16957052
- PLPP3 (phospholipid phosphatase 3): located in, IDA PMID:23591818
- PREB (prolactin regulatory element binding): is active in, IDA PMID:25202031; IDA PMID:27170179; IDA PMID:28442536
- SAR1A (secretion associated Ras related GTPase 1A): is active in, IMP PMID:23433038; IBA | located in, IEA
- SAR1B (secretion associated Ras related GTPase 1B): is active in, IMP PMID:23433038; IDA PMID:33186557; IBA | located in, IEA
- SEC16A (SEC16 homolog A, endoplasmic reticulum export factor): is active in, IBA | located in, IDA PMID:17005010; IDA PMID:19638414; IDA PMID:22355596; IDA PMID:25201882; 2 more
- SEC16B (SEC16 homolog B, endoplasmic reticulum export factor): is active in, IBA | located in, IDA PMID:21478858; IDA PMID:22355596
- SEC23A (SEC23 homolog A, COPII component): is active in, IBA | located in, IDA PMID:28442536; IDA PMID:8898360
- SEC31A (SEC31 homolog A, COPII component): is active in, IBA | located in, IMP PMID:16957052; IDA PMID:25201882; IDA PMID:28442536; IEA
- SURF4 (surfeit 4): is active in, IDA PMID:33186557
- TFG (trafficking from ER to golgi regulator): is active in, IBA | located in, IDA PMID:21478858; IDA PMID:27813252
- TMED5 (transmembrane p24 trafficking protein 5): located in, IDA PMID:19948005
- YIPF5 (Yip1 domain family member 5): located in, IEA

Genes annotated directly: is active in, IBA (13):
- A0A2R8YE69
- CTAGE1 (cutaneous T cell lymphoma-associated antigen 1)
- CTAGE15 (CTAGE family member 15)
- CTAGE4 (CTAGE family member 4)
- CTAGE6 (CTAGE family member 6)
- CTAGE8 (CTAGE family member 8)
- CTAGE9 (CTAGE family member 9)
- SEC23B (SEC23 homolog B, COPII component)
- SEC24A (SEC24 homolog A, COPII component)
- SEC24B (SEC24 homolog B, COPII component)
- SEC24C (SEC24 homolog C, COPII component)
- SEC24D (SEC24 homolog D, COPII component)
- SEC31B (SEC31 homolog B, COPII component)

Shown not to apply (2):
- VAPA (VAMP associated protein A): located in, IDA PMID:18713837
- VAPB (VAMP associated protein B and C): located in, IDA PMID:18713837
